Organism: Homo sapiens
Source: Rat Genome Database disease ontology annotations
Evidence codes: EXP inferred from experiment; IAGP association of genotype and phenotype

Genes annotated directly (2):
- AR (androgen receptor): EXP from CTD; IAGP from ClinVar; IAGP from OMIM; 4 more
- HSD3B2 (hydroxy-delta-5-steroid dehydrogenase, 3 beta- and steroid delta-isomerase 2): IAGP from ClinVar

Disease: Hypospadias 1, X-Linked
Identifier: DOID:9000779
Synonyms: Hysp1
Parent terms: is a X-linked monogenic disease; is a hypospadias
